Clonorchiasis
Homo sapiens, Harmonizome dataset DisGeNET Gene-Disease Associations

A parasitic helminthiasis infectious disease that involves parasitic infection of the bile ducts of the liver by Clonorchis sinensis. The symptoms include abdominal pain, nausea, diarrhea, and eosinophilia. In long-standing infections, cholangitis, cholelithiasis, pancreatitis, and cholangiocarcinoma can develop. (Human Disease Ontology, DOID_13767)

Link: https://www.disgenet.org/browser/0/1/0/C0009021
Set type: disease
Association: gene-disease associations curated from genetic association studies
Measurement: genetic association by data aggregation from genome-wide association and other genetic association studies

Genes (15):
ACP6 AK3 CTSB CTSL CYP3A5 FAS FASLG FCER2 GOT2 NOS2 PLA2G4A PLB1 PRDX6 TNF YWHAE
